# beta selection

Organism: Homo sapiens
Source: Gene Ontology annotations
Aspect: biological process
Evidence codes: IEA electronic annotation

The process in which successful recombination of a T cell receptor beta chain into a translatable protein coding sequence leads to rescue from apoptosis and subsequent proliferation of an immature T cell.

Genes annotated directly (1):
- RHOA (ras homolog family member A): involved in, IEA

Identifier: GO:0043366
Parent terms: is a T cell selection; part of alpha-beta T cell differentiation
